# VSX2 (visual system homeobox 2)

Organism: Homo sapiens
Source: TransmiR v3, ChIP-seq

Level 1: binding at a predicted promoter (37):
hsa-mir-5693 hsa-mir-29b-2 hsa-mir-4803 hsa-mir-371b hsa-mir-29c hsa-mir-6721 hsa-mir-342 hsa-mir-6801 hsa-mir-5093 hsa-mir-3123 hsa-mir-5696 hsa-mir-629 hsa-mir-4667 hsa-mir-99b hsa-mir-4721 hsa-mir-657 hsa-mir-1913 hsa-mir-659 hsa-mir-129-2 hsa-mir-1250 hsa-mir-4706 hsa-mir-761 hsa-let-7e hsa-mir-4751 hsa-mir-3919
hsa-mir-125a hsa-mir-6529 hsa-mir-548v hsa-mir-12136 hsa-mir-671 hsa-mir-670 hsa-mir-5004 hsa-mir-338 hsa-mir-3140 hsa-mir-3617 hsa-mir-3178 hsa-mir-5087

Level 2: binding at a promoter supported by high-throughput data (41):
hsa-mir-1233-1, hsa-mir-1233-2, hsa-mir-148b, hsa-mir-15b, hsa-mir-16-2, hsa-mir-301a, hsa-mir-30b, hsa-mir-30d, hsa-mir-3163, hsa-mir-3611, hsa-mir-378j, hsa-mir-3940, hsa-mir-4485, hsa-mir-4522, hsa-mir-454, hsa-mir-4690, hsa-mir-4800, hsa-mir-499a, hsa-mir-548f-1, hsa-mir-593, hsa-mir-627, hsa-mir-641, hsa-mir-658, hsa-mir-664a, hsa-mir-6735,
hsa-mir-6749, hsa-mir-6750, hsa-mir-6751, hsa-mir-6766, hsa-mir-6786, hsa-mir-6791, hsa-mir-6802, hsa-mir-6803, hsa-mir-6804, hsa-mir-6816, hsa-mir-6833, hsa-mir-6878, hsa-mir-6894, hsa-mir-6895, hsa-mir-7110, hsa-mir-769
